GO term: cargo receptor activity
Species: Homo sapiens
Database: Gene Ontology annotations
Description: Binding specifically to a substance (cargo) to deliver it to a transport vesicle. Cargo receptors span membranes (for instance the plasma membrane or the endoplasmic reticulum membrane), binding simultaneously to cargo molecules and coat adaptors, to efficiently recruit the cargo molecules to nascent vesicles.
Identifier: GO:0038024
Parent terms: is a molecular_function
Child terms with annotated genes: asialoglycoprotein receptor activity (2); transferrin receptor activity (2); scavenger receptor activity (32); alpha-2 macroglobulin receptor activity (1); apolipoprotein receptor activity (3); lipoprotein particle receptor activity (18); folic acid receptor activity (3); ferritin receptor activity (1); COPII receptor activity (2)
Aspect: molecular function
Evidence codes: EXP inferred from experiment; IBA biological aspect of ancestor; IDA direct assay; IEA electronic annotation; IMP mutant phenotype; ISS sequence or structural similarity; NAS non-traceable author statement; TAS traceable author statement

Genes annotated directly (33):
- AMN (amnion associated transmembrane protein): enables, IDA PMID:14576052; IBA
- CD320 (CD320 molecule): enables, EXP PMID:15652495; IEA
- CD36 (CD36 molecule (CD36 blood group)): enables, ISS (part of long-chain fatty acid import across plasma membrane; part of positive regulation of skeletal muscle tissue regeneration); IEA
- CD44 (CD44 molecule (IN blood group)): enables, IDA (part of hyaluronan catabolic process; occurs in membrane raft) PMID:16945930; TAS
- CUBN (cubilin): enables, EXP PMID:14576052; IDA PMID:14576052; EXP PMID:20237569; EXP PMID:30523278; 2 more
- DAB2 (DAB adaptor protein 2): enables, IMP PMID:16984970; IBA
- FPR2 (formyl peptide receptor 2): enables, ISS (occurs in microglial cell; has input APP; occurs in astrocyte; has input APP)
- HMMR (hyaluronan mediated motility receptor): enables, TAS; IEA
- IGF2R (insulin like growth factor 2 receptor): enables, IDA PMID:10799489
- INSR (insulin receptor): enables, ISS (has target end location cerebral cortex neuron; part of amyloid-beta clearance; has target start location extracellular region; has input ComplexPortal:CPX-1134; has target end location hippocampal neuron) PMID:19406747
- ITGAM (integrin subunit alpha M): contributes to, ISS (has input amyloid-beta complex; has input APP; occurs in microglial cell; part of amyloid-beta clearance; has input amyloid-beta complex) | enables, ISS (has input amyloid-beta complex; occurs in microglial cell; part of amyloid-beta clearance; has input ComplexPortal:CPX-1134)
- ITGB2 (integrin subunit beta 2): contributes to, ISS (has input amyloid-beta complex; has input APP; occurs in microglial cell; part of amyloid-beta clearance; has input amyloid-beta complex)
- LMAN1 (lectin, mannose binding 1): enables, IDA PMID:10559958
- LRP1 (LDL receptor related protein 1): enables, IMP (has input APP; occurs in smooth muscle cell of the brain vasculature; part of amyloid-beta clearance by cellular catabolic process; has input APP; occurs in smooth muscle cell of the brain vasculature) PMID:23152628; IMP (has input APP; occurs in neuron; part of amyloid-beta clearance by cellular catabolic process) PMID:24305823; IDA (part of regulation of acute inflammatory response; has input SOD3; directly positively regulates superoxide dismutase activity) PMID:31326693; NAS PMID:3266596; 2 more
- LRP2 (LDL receptor related protein 2): enables, EXP PMID:14528014; EXP PMID:8710919; TAS; ISS (has input APP; occurs in choroid plexus epithelial cell; has end location blood serum; has start location cerebrospinal fluid; has input APP)
- LRP8 (LDL receptor related protein 8): enables, NAS (has input RELN) PMID:10571240
- LYVE1 (lymphatic vessel endothelial hyaluronan receptor 1): enables, IMP (part of receptor-mediated endocytosis; occurs in plasma membrane) PMID:32736525; TAS; IEA
- M6PR (mannose-6-phosphate receptor, cation dependent): enables, IDA PMID:10799489; TAS
- MARCO (macrophage receptor with collagenous structure): enables, ISS (occurs in astrocyte; occurs in brain; has input APP; part of amyloid-beta clearance); IEA
- MIA2 (MIA SH3 domain ER export factor 2): enables, IMP PMID:27138255
- MIA3 (MIA SH3 domain ER export factor 3): enables, IMP PMID:27138255
- MRC1 (mannose receptor C-type 1): enables, IDA PMID:20035344
- MSR1 (macrophage scavenger receptor 1): enables, ISS (has input amyloid-beta complex; occurs in microglial cell; part of amyloid-beta clearance; has input ComplexPortal:CPX-1134); IEA
- RHBDF2 (rhomboid 5 homolog 2): enables, TAS
- SCARB2 (scavenger receptor class B member 2): enables, IMP (has input GBA1; part of regulation of carbohydrate catabolic process; part of protein targeting to lysosome) PMID:18022370; IEA
- SDC1 (syndecan 1): enables, IEA
- SORL1 (sortilin related receptor 1): enables, IDA PMID:11294867; IDA (has input APP) PMID:17855360; IDA (has input CRLF1) PMID:26858303; TAS PMID:9157966; 1 more
- SORT1 (sortilin 1): enables, IDA (has input SLC2A4; occurs in adipocyte; part of Golgi to plasma membrane transport) PMID:15992544; IEA
- STAB2 (stabilin 2): enables, TAS; IEA
- STBD1 (starch binding domain 1): enables, IBA; IEA
- SURF4 (surfeit 4): enables, IMP PMID:29643117; IDA (has input PCSK9; part of protein secretion) PMID:30251625; IDA (has input EPO; part of protein secretion) PMID:32989016; IDA PMID:34015269
- TM9SF4 (transmembrane 9 superfamily member 4): enables, IDA PMID:25999474
- VLDLR (very low density lipoprotein receptor): enables, IDA (has input RELN) PMID:10571240

Genes annotated directly: enables, IBA (6):
- CNIH3 (cornichon family AMPA receptor auxiliary protein 3)
- CNIH2 (cornichon family AMPA receptor auxiliary protein 2)
- CNIH4 (cornichon family member 4)
- CNIH1 (cornichon family member 1)
- ILRUN (inflammation and lipid regulator with UBA-like and NBR1-like domains)
- NBR1 (NBR1 autophagy cargo receptor)

Complexes and other annotated entities (2):
- Integrin alphaM-beta2 complex: enables, ISS (has input amyloid-beta complex; has input APP; occurs in microglial cell; part of amyloid-beta clearance; has input amyloid-beta complex)
- LMAN1-MCFD2 cargo receptor complex: enables, IMP PMID:12717434

Further genes annotated to more specific terms (45):
MEGF10, LDLR, LRP6, CD163, ENPP1, APOBR, ILDR1, SSC5D, SCARA3, MEGF6, ENDOU, SCART1, OLR1, ACKR3, SCARF2, ASGR1, ABCA7, LRP1B, CXCL16, FOLR2, VTN, TFRC, SCARA5, DMBT1, FOLR3,
FOLR1, SSC4D, SCARF1, ACKR4, PRG4, CD163L1, EGFEM1P, LRP12, CD6, AGER, TEX261, LGALS3BP, LRP10, ENPP2, TFR2, ASGR2, STAB1, ABCA1, COLEC12, SCARB1
